Organism: Canis lupus familiaris
Source: Gene Ontology annotations
Aspect: biological process
Evidence codes: IEA electronic annotation; ISS sequence or structural similarity

Genes annotated directly (1):
- FGF8 (fibroblast growth factor 8): involved in, ISS

Genes annotated directly: involved in, IEA (15):
BMP4, BMPR1A, BMPR2, ENG, GATA6, ISL1, NRP2, SEMA3C, SMAD4, SMAD6, TBX2, TBX20, TGFB2, TGFBR2, ZFPM2

GO term: outflow tract septum morphogenesis
The process in which the anatomical structures of the outflow tract septum are generated and organized. The outflow tract septum is a partition in the outflow tract.
Identifier: GO:0003148
Parent terms: is a cardiac septum morphogenesis; part of outflow tract morphogenesis
